# FAM170A (family with sequence similarity 170 member A)

Organism: Homo sapiens
Source: ChEA3, Enrichr query co-occurrence library
Content: the 300 genes that most often appear with the factor in gene lists submitted for enrichment analysis

Co-occurring genes (298):
RGS18, CDH19, FMO4, LPAR1, KIF2B, DLEC1, SLC6A2, TRPM2, LGALSL, CXCL10, CHD6, TINAGL1, SPAM1, CDH18, KCNU1, LGALS12, ADH7, TRIML1, CD200R1, KCNMB3, CPA4, CACNA1A, ROBO1, PLPPR3, HECA,
PMEL, ROBO2, CYP21A2, TRIM42, THSD7B, ZBBX, CADPS2, HOOK2, LRP1B, B3GALT2, DUSP29, TMCO5A, DPY19L2, SPATA19, SERPINB8, VSIG2, C8B, GRIA1, NRXN3, KCNJ3, EPHA3, DPP10, MYO3B, GALK2, ST6GAL2,
REG3G, HYDIN, FGFR1, NMUR2, CSMD3, ARHGAP42, COLEC11, CNTN6, SPACA7, CNTN5, MMP25, PKN1, TENM2, DACH1, CDH6, FSHR, PRR16, ERBB4, RALYL, PITRM1, LRFN5, OLFM4, DKK2, PDZRN4, GRIN2A,
PRDM9, TNR, PCDH10, ADGRL3, EPHA5, NLRP6, EGR1, DHX15, PLA2G4A, TENM4, LAMA2, NRSN1, FAM135B, SLC30A8, FBN2, SORCS3, ESRRG, HHAT, SLC7A11, S100G, KCNJ2, EPHA6, STAT4, LHFPL3, NAV2,
MMP13, TMEM225, ANGPT1, PTP4A3, PTGS2, UNC5D, MAF, CDH9, CDH12, HAS2, PKHD1, KIF26B, ARHGAP15, CPNE1, BRINP1, DMRTB1, LRRTM4, DLGAP2, MYOM2, AURKB, CCL2, MROH2B, GRAMD2B, CD2, HOOK1,
TAFA1, HSD17B2, TINAG, DPYSL2, GRIK5, ERC2, EFNA5, DMRT2, DDR2, PCDHGB4, SELL, KCNA4, ADAD1, PPP1R17, ASIC2, KCNMA1, MBL2, BRINP3, CACNA1E, ACOXL, S100A9, S100A8, PPP1R3A, PDZRN3, LUZP2,
STK33, CSMD1, BCL11A, CA10, NCKAP5, SPATA16, TTC29, ADAM2, MEGF10, DSC2, TMEM132B, KCNT2, HNF4G, OLFM3, MMP16, ACTL7B, IL6, CNTNAP2, NLRP14, HOOK3, OPCML, GABRA6, TXNDC2, PAEP, ABCA12,
CDH4, PABPC4L, IQUB, MSR1, PMFBP1, GSDMC, RASGRP3, SPDEF, NLRP4, CFAP47, TMEM182, AGTR1, PPARGC1A, PHOX2B, CERS3, GADL1, INHBA, CELSR1, MYL10, MUC15, CNGB3, BARHL2, GRM7, TRAPPC8, ZBTB16,
PCDH15, NMBR, ATP10B, CD180, PCDH17, KHDRBS3, RBFOX1, ENKUR, LRRC4C, GBP6, MOCOS, TECRL, GRIN2B, ADAM18, GPR6, MYF6, ABCA13, C1QTNF1, CARTPT, CACNA2D3, SLITRK6, DCT, PRKCQ, TRPC4, NDST3,
LINGO2, SALL1, DGKB, IRX1, CDH10, KRT76, TMEM232, SEMA6A, DCDC2C, ESM1, KCNH7, CYP26B1, ANKRD7, MPP2, ESR1, TEKT3, GPX7, PRL, IL1R2, GALNT13, TSHZ2, GATA3, SPAG17, MYO18B, RXFP2,
STEAP4, LRGUK, ATOH1, CDH11, MYH8, POM121L12, TTLL6, MDGA2, FSCB, GPR65, KHSRP, SGCG, GPC5, EFCAB6, ABRA, TMPRSS15, DCC, SPINK5, F13B, ARMC3, DEFB119, CRH, FZD9, CNTNAP4, NTM,
OSER1, PCSK1, FEZF2, GALNT18, TRIB1, SOAT2, MORC1, POU1F1, EFHB, ZNRF4, KCNK12, FTMT, HHIPL2, DNAH17, ADGRB3, SERPINB7, GRB14, ALX4, PCK1, FSTL5, NDST4, GSG1L, NR3C2
